Organism: Homo sapiens
Source: Enrichr library GO Biological Process 2026
Set type: genes annotated to a Gene Ontology biological process
Resource: http://www.geneontology.org/

Genes (9):
CACNA1C, CACNA1D, DRD5, GUCA1A, MAPK14, MAPK3, MAPK8, ORAI1, STIM1

Set: Positive Regulation of Cyclase Activity (GO:0031281)
